Organism: Homo sapiens
Source: miEAA, miRPathDB GO Biological process mature

microRNAs (14):
- hsa-miR-4678
- hsa-miR-1255b-5p
- hsa-miR-155-5p
- hsa-miR-126-3p
- hsa-miR-574-3p
- hsa-miR-1255a
- hsa-miR-21-5p
- hsa-miR-146a-5p
- hsa-miR-22-3p
- hsa-miR-145-5p
- hsa-miR-199a-5p
- hsa-miR-124-3p
- hsa-miR-320c
- hsa-miR-451a

microRNA set: regulation of leukocyte migration
